Gene set: mediterranean
Species: Homo sapiens
Database: Harmonizome dataset GeneRIF Biological Term Annotations
Set type: biological term
Association: gene-biological term associations from literature-supported statements describing functions of genes
Measurement: association by literature curation

Genes (93):
ABCB1, ABCC6, ABHD5, ACE, ADA, AHSG, APOA1, APOA2, APOB, APOE, BAX, C5AR1, C5AR2, C9orf72, CASP3, CCL3, CCL5, CD14, CETP, CFTR, CPB2, CRP, CST3, CTLA4, CYP2D6,
CYP3A4, DHCR7, F2, F5, F7, FASLG, FCGR1A, FTO, G6PD, GCKR, GHRL, GJB2, GPX1, GSN, GUCY2D, HBA1, HBB, HFE, HLA-B, HPSE, IDO1, IFIH1, IFNG, IL10, IL1B,
IL1RN, IL4, IL6, JAK2, KIT, KRT14, LEP, LMX1B, MC1R, MC4R, MEFV, MICA, MIR499A, MTHFR, NOD2, NOS2, NPPA, NPY, PAH, PON1, PPARA, PPARG, PPARGC1A, PPBP, PROCR,
PTGS2, PYCARD, SAA1, SCD, SERPINA1, SERPINE1, SHBG, SIVA1, SLURP1, SSTR2, THBD, THRB, TLR2, TLR4, TNF, TNFRSF11B, TNFRSF1A, VEGFA
